Compound: SB-376719
Species: Homo sapiens
Database: Probes & Drugs

Targets (5):
- CLK1 (CDC like kinase 1): inhibitor; biochemical pActivity 5.98
- SLK (STE20 like kinase): inhibitor; biochemical pActivity 6.58
- GSK3B (glycogen synthase kinase 3 beta): inhibitor; biochemical pActivity 5.92
- GSK3A (glycogen synthase kinase 3 alpha): inhibitor; biochemical pActivity 5.93
- STK10 (serine/threonine kinase 10): inhibitor; biochemical pActivity 6.12
